regulation of immunoglobulin secretion
Homo sapiens, Harmonizome dataset GO Biological Process Annotations 2015

Any process that modulates the frequency, rate or extent of the regulated release of immunoglobulins from a cell. (Gene Ontology, GO_0051023)

Link: http://amigo.geneontology.org/amigo/term/GO:0051023
Set type: biological process

Genes (16):
IL33, IL5, HLA-E, XBP1, STX4, IL6, IL2, TNFRSF4, TRAF2, TNFSF4, CD40, VAMP3, CD40LG, RBP4, TRAF6, TNF
